phospholipase C-activating G protein-coupled glutamate receptor signaling pathway
Xenopus laevis, Gene Ontology annotations

A phospholipase C-activating G protein-coupled receptor signaling pathway initiated by glutamate binding to its receptor on the surface of a target cell, and ending with the regulation of a downstream cellular process, e.g. transcription.

Identifier: GO:0007206
Parent terms: is a phospholipase C-activating G protein-coupled receptor signaling pathway; is a G protein-coupled glutamate receptor signaling pathway
Aspect: biological process
Evidence codes: IEA electronic annotation

Genes annotated directly (1):
- grm5.S (glutamate receptor, metabotropic 5 S homeolog): acts upstream of or within, IEA
